severe combined immunodeficiency, autosomal recessive, T cell-negative, B cell-negative, NK cell-positive
Rattus norvegicus, Alliance of Genome Resources disease annotations

A severe combined immunodeficiency characterized by being T cell-negative, B cell-negative and natural killer cell-positive and that has material basis in mutation in the RAG1 and RAG2 genes on chromosome 11p12.

Identifier: DOID:0090013
Synonyms: ATYPICAL SEVERE COMBINED IMMUNODEFICIENCY DUE TO COMPLETE RAG1/2 DEFICIENCY; SCID due to complete RAG1-2 deficiency; SCID, T Cell-Negative, B Cell-Negative, NK Cell-Positive; severe combined immunodeficiency, B cell-negative; severe combined immunodeficiency disease, autosomal, T cell-negative, B cell-negative, NK cell-positive; severe combined immunodeficiency due to complete RAG1-2 deficiency
Parent terms: is a autosomal recessive disease; is a severe combined immunodeficiency
Evidence codes: IEA electronic annotation

Associated genes (3):
- Prkdc (protein kinase, DNA-activated, catalytic subunit): implicated via orthology, IEA based on Prkdc (Mmu)
- Rag1 (recombination activating 1): implicated via orthology, IEA based on RAG1 (Hsa)
- Rag2 (recombination activating 2): implicated via orthology, IEA based on RAG2 (Hsa), Rag2 (Mmu)
